Gene list: PLK3
Species: Homo sapiens
Database: Harmonizome dataset PhosphoSitePlus Substrates of Kinases
Description: polo-like kinase 3. Cytokine-inducible kinase is a putative serine/threonine kinase. CNK contains both a catalytic domain and a putative regulatory domain. It may play a role in regulation of cell cycle progression and tumorigenesis. [provided by RefSeq, Jul 2008] (NCBI Entrez Gene Database, 1263)
Link: http://www.ncbi.nlm.nih.gov/gene/1263
Set type: kinase
Association: substrate-kinase associations from low-throughput or high-throughput phosphoproteomics data
Measurement: association by data aggregation

Genes (18):
NPM1 HSP90AB1 BCL2L1 HIF1A TOP2A CCNB1 CDC25C CHEK2 JUN SNCB TP53 ATF2 CDC25A CALU PTEN SNCA YWHAE VRK1
